Dendritic cell 1 (DC1), Lung, Lung Adenocarcinoma
Mus musculus, CellMarker 2.0

Papers: A conserved dendritic-cell regulatory program limits antitumour immunity. Nature 2020 (PMID 32269339) | TIM-3 restrains anti-tumour immunity by regulating inflammasome activation. Nature 2021 (PMID 34108686)
Tissue: Lung
Condition: Lung Adenocarcinoma

Marker genes (5):
- Xcr1 (chemokine (C motif) receptor 1): experiment (PMID 32269339)
- Ptprc (protein tyrosine phosphatase receptor type C): experiment (PMID 34108686)
- Itgae (integrin alpha E, epithelial-associated): reported as CD103; experiment (PMID 32269339, 34108686)
- Itgax (integrin alpha X): experiment (PMID 34108686)
- MHCII: experiment (PMID 34108686)
